Organism: Gallus gallus
Source: Gene Ontology annotations
Aspect: molecular function
Evidence codes: IBA biological aspect of ancestor; IDA direct assay; IEA electronic annotation; ISS sequence or structural similarity

Genes annotated directly (14):
- PDLIM4 (PDZ and LIM domain 4): enables, IDA PMID:15302601
- ARPC2: contributes to, IEA | enables, IBA
- KPTN: enables, ISS; IBA; IEA
- TPM2 (tropomyosin 2): enables, ISS; IBA
- MYL6 (myosin, light chain 6, alkali, smooth muscle and non-muscle): contributes to, IDA PMID:24072716
- ACTR2: contributes to, IBA
- MYH9 (myosin, heavy chain 9, non-muscle): enables, IEA; IBA; ISS PMID:1912569
- MYO6 (myosin VI): enables, IEA; ISS
- ACTR3: contributes to, IBA
- VIL1 (villin 1): enables, IEA; IBA; ISS
- DSTN: enables, IBA; ISS
- ARPC1B: contributes to, IEA
- TPM1 (tropomyosin 1): enables, ISS; IBA
- WDR1 (WD repeat domain 1): enables, ISS; IBA

Genes annotated directly: enables, IEA (35):
- PKNOX2 (PBX/knotted 1 homeobox 2)
- EGFR (epidermal growth factor receptor)
- CACNB2 (calcium voltage-gated channel auxiliary subunit beta 2)
- MYO7A (myosin VIIA)
- FSCN1 (fascin actin-bundling protein 1)
- FERMT1 (fermitin family member 1)
- KBTBD13 (kelch repeat and BTB domain containing 13)
- MYO1B (myosin IB)
- MYL4 (myosin, light chain 4, alkali; atrial, embryonic)
- FERMT2 (fermitin family member 2)
- A0A8V0ZC23
- BIN1 (bridging integrator 1)
- TLN2 (talin 2)
- MYO1E (myosin IE)
- MYO7L2 (myosin-7-like 2)
- A0A8V0XZS0
- LUZP1 (leucine zipper protein 1)
- MAP1S (microtubule associated protein 1S)
- A0A8V0ZUU8
- MYO1A (myosin IA)
- A0A8V0WZE4
- BLOC1S6 (biogenesis of lysosomal organelles complex 1 subunit 6)
- CTNNAL1 (catenin alpha like 1)
- CD2AP (CD2 associated protein)
- PANX1 (pannexin 1)
- ABL1 (ABL proto-oncogene 1, non-receptor tyrosine kinase)
- TLN1 (talin 1)
- AMOTL2 (angiomotin like 2)
- A0A8V0YXK0
- FLNB (filamin B)
- EZR (ezrin)
- LCP1 (lymphocyte cytosolic protein 1)
- NEXN (nexilin F-actin binding protein)
- EFHD2 (EF-hand domain family member D2)
- VCL (vinculin)

Genes annotated directly: enables, IEA; IBA (29):
MYH1C, SCIN, NEBL, CTNNA2, MYH7B, MYH10, NEB, CTNNA1, MYH1F, ERMN, FLII, FSCN2, SHROOM1, CAPG, VILL, MYH1B, SHROOM3, MYH11, PLS1, NRAP, P13538, CTNNA3, GSN, SHROOM2, MYH7,
PLS3, SVIL, A0A8V0Z5U7, MYH15

Genes annotated directly: enables, IBA (64):
ADD3, MYO16, LOC121108098, LOC107049717, SPTBN1, PPP1R19L, CFL2, TWF2, CNN1, LASP1, CORO2A, PPP1R19B, TRIOBP, LOC107056280, CORO7, ABLIM3, GAS2L2, XIRP1, PPP1R9A, MYO9A, MYO10, SAMD14, LOC421441, ESPN, IQGAP3,
DBN1, CAPZA1, A0A8V1AAM6, A0A8V1A154, FMNL2, EHBP1L1, CORO6, ABLIM1, GAS2L3, CAPZB, FHOD1, CTTN, TMEM201, DMTN, A0A8V0XSA0, LIMD2, ABITRAM, P29616, SPTBN5, TAGLN2, CAPZA3, CNN2, MARCKS, CNN3, MPRIP,
ACTN1, CAPZA2, HCLS1, SPTAN1, ABLIM2, MYO9B, ADD1, EHBP1, MICALL1, A0A8V1APT6, SPTBN2, TAGLN3, FHOD3, CORO2B

Genes annotated directly: enables, IBA; IEA (19):
ACTN2, ACTN4, ADD2, AIF1L, CORO1B, DBNL, FMNL1, HIP1, HIP1R, IQGAP2, LIMA1, MICALL2, POF1B, RCSD1, SPTB, SSFA2, SYNE3, TPM4, TULP1

GO term: actin filament binding
Binding to an actin filament, also known as F-actin, a helical filamentous polymer of globular G-actin subunits.
Identifier: GO:0051015
Synonyms: F-actin binding
Parent terms: is a actin binding; is a protein-containing complex binding
